Gene set: ageing
Species: Homo sapiens
Database: Harmonizome dataset GeneRIF Biological Term Annotations
Description: A developmental process that is a deterioration and loss of function over time. Aging includes loss of functions such as resistance to disease, homeostasis, and fertility, as well as wear and tear. Aging includes cellular senescence, but is more inclusive. May precede death (GO:0016265) and may succeed developmental maturation (GO:0021700). (Gene Ontology, GO_0007568)
Set type: biological term
Association: gene-biological term associations from literature-supported statements describing functions of genes
Measurement: association by literature curation

Genes (62):
- ACE (angiotensin I converting enzyme)
- ADRA2B (adrenoceptor alpha 2B)
- AHR (aryl hydrocarbon receptor)
- AKT1 (AKT serine/threonine kinase 1)
- AMH (anti-Mullerian hormone)
- APOE (apolipoprotein E)
- APP (amyloid beta precursor protein)
- AR (androgen receptor)
- ATM (ATM serine/threonine kinase)
- BDNF (brain derived neurotrophic factor)
- CAV1 (caveolin 1)
- CCN1 (cellular communication network factor 1)
- CDKN2A (cyclin dependent kinase inhibitor 2A)
- CLPP (caseinolytic mitochondrial matrix peptidase proteolytic subunit)
- CYP11B2 (cytochrome P450 family 11 subfamily B member 2)
- EGR1 (early growth response 1)
- ERCC6 (ERCC excision repair 6, chromatin remodeling factor)
- ERCC8 (ERCC excision repair 8, CSA ubiquitin ligase complex subunit)
- FGF23 (fibroblast growth factor 23)
- FOXM1 (forkhead box M1)
- FOXO1 (forkhead box O1)
- GHRL (ghrelin and obestatin prepropeptide)
- GSTM1 (glutathione S-transferase mu 1)
- GSTT1 (glutathione S-transferase theta 1)
- HAMP (hepcidin antimicrobial peptide)
- IFNA1 (interferon alpha 1)
- IGF1 (insulin like growth factor 1)
- IL1B (interleukin 1 beta)
- INS (insulin)
- KL (klotho)
- LMNA (lamin A/C)
- MAPK1 (mitogen-activated protein kinase 1)
- MIR181A2 (microRNA 181a-2)
- MIR34A (microRNA 34a)
- MMP10 (matrix metallopeptidase 10)
- MMP3 (matrix metallopeptidase 3)
- MPO (myeloperoxidase)
- MT-CO2 (mitochondrially encoded cytochrome c oxidase II)
- MT2A (metallothionein 2A)
- MTOR (mechanistic target of rapamycin kinase)
- NPPB (natriuretic peptide B)
- PAX5 (paired box 5)
- POLG (DNA polymerase gamma, catalytic subunit)
- PRNP (prion protein (Kanno blood group))
- PTPRC (protein tyrosine phosphatase receptor type C)
- RARA (retinoic acid receptor alpha)
- REST (RE1 silencing transcription factor)
- S100A8 (S100 calcium binding protein A8)
- S100A9 (S100 calcium binding protein A9)
- S100B (S100 calcium binding protein B)
- SIRT1 (sirtuin 1)
- SIRT6 (sirtuin 6)
- SLC40A1 (solute carrier family 40 member 1)
- TARDBP (TAR DNA binding protein)
- TERC (telomerase RNA component)
- TIMP1 (TIMP metallopeptidase inhibitor 1)
- TIMP2 (TIMP metallopeptidase inhibitor 2)
- TP53 (tumor protein p53)
- TRPV1 (transient receptor potential cation channel subfamily V member 1)
- VEGFA (vascular endothelial growth factor A)
- WRN (WRN RecQ like helicase)
- XDH (xanthine dehydrogenase)
